# developmental and epileptic encephalopathy 63

Organism: Rattus norvegicus
Source: Rat Genome Database disease ontology annotations
Evidence codes: ISO sequence orthology

A developmental and epileptic encephalopathy characterized by onset in the first months to years of life of refractory infantile spasms and myoclonic seizures and evere to profound developmental delay that has material basis in homozygous or compound heterozygous mutation in the CPLX1 gene on chromosome 4p16.

Genes annotated directly (1):
- Cplx1 (complexin 1): ISO from OMIM; ISO from ClinVar PMID:25741868

Identifier: DOID:0080426
Synonyms: CPLX1-RELATED CONDITION; DEE63; early infantile epileptic encephalopathy 63; EIEE63
Parent terms: is a early infantile epileptic encephalopathy; is a autosomal recessive disease; is a developmental and epileptic encephalopathy
